Organism: Pseudomonas aeruginosa PAO1
Source: Gene Ontology annotations
Aspect: molecular function
Evidence codes: IBA biological aspect of ancestor; IEA electronic annotation

Genes annotated directly (1):
- folC (folylpolyglutamate synthetase): enables, IEA; IBA

GO term: dihydrofolate synthase activity
Catalysis of the reaction: ATP + dihydropterate + L-glutamate = ADP + phosphate + dihydrofolate.
Identifier: GO:0008841
Parent terms: is a acid-amino acid ligase activity
